Disproportionate short-limb short stature
Homo sapiens, Human Phenotype Ontology gene annotations

A type of disproportionate short stature characterized by a short limbs but an average-sized trunk.

Identifier: HP:0008873
Synonyms: Brachymelic dwarfism; Disproportionate short limb dwarfism; Dwarfism, short-limbed; Micromelic dwarfism; Short limb dwarfism, disproportionate; Short stature, disproportionate short limb
Parent terms: is a Disproportionate short stature
Child terms with annotated genes: Mesomelic short stature (2); Severe short-limb dwarfism (5); Rhizomelia (71); Lethal short-limbed short stature (1); Neonatal short-limb short stature (14); Childhood onset short-limb short stature (2)

Genes with this phenotype in their diseases (55):
- AGPS (alkylglycerone phosphate synthase): rhizomelic chondrodysplasia punctata type 3 (OMIM:600121)
- ALPL (alkaline phosphatase, biomineralization associated): infantile hypophosphatasia (OMIM:241500)
- B3GLCT (beta 3-glucosyltransferase): Peters plus syndrome (OMIM:261540, 20/20); Peters plus syndrome (ORPHA:709, very frequent)
- BMPR1B (bone morphogenetic protein receptor type 1B): Acromesomelic dysplasia, Grebe type (ORPHA:2098, very frequent); acromesomelic dysplasia 3 (OMIM:609441, 1/1)
- CANT1 (calcium activated nucleotidase 1): Desbuquois dysplasia 1 (OMIM:251450, 7/7); Desbuquois syndrome (ORPHA:1425, very frequent)
- COL10A1 (collagen type X alpha 1 chain): Metaphyseal chondrodysplasia, Schmid type (ORPHA:174, frequent)
- COL1A1 (collagen type I alpha 1 chain): osteogenesis imperfecta type 3 (OMIM:259420); osteogenesis imperfecta type 2 (OMIM:166210)
- COL1A2 (collagen type I alpha 2 chain): osteogenesis imperfecta type 3 (OMIM:259420); osteogenesis imperfecta type 2 (OMIM:166210)
- COL2A1 (collagen type II alpha 1 chain): spondyloepimetaphyseal dysplasia, Strudwick type (OMIM:184250, 2/2); Platyspondylic dysplasia, Torrance type (ORPHA:85166, very frequent); achondrogenesis type II (OMIM:200610)
- COMP (cartilage oligomeric matrix protein): Pseudoachondroplasia (ORPHA:750, very frequent); pseudoachondroplasia (OMIM:177170); multiple epiphyseal dysplasia type 1 (OMIM:132400)
- CSGALNACT1 (chondroitin sulfate N-acetylgalactosaminyltransferase 1): Desbuquois syndrome (ORPHA:1425, very frequent)
- CTSK (cathepsin K): Pycnodysostosis (ORPHA:763, very frequent)
- DDR2 (discoidin domain receptor tyrosine kinase 2): spondyloepimetaphyseal dysplasia-short limb-abnormal calcification syndrome (OMIM:271665, 20/20)
- DDRGK1 (DDRGK domain containing 1): spondyloepimetaphyseal dysplasia, Shohat type (OMIM:602557, 7/7)
- DYNC2H1 (dynein cytoplasmic 2 heavy chain 1): Short rib-polydactyly syndrome, Verma-Naumoff type (ORPHA:93271, very frequent)
- DYNC2I1 (dynein 2 intermediate chain 1): Short rib-polydactyly syndrome, Verma-Naumoff type (ORPHA:93271, very frequent)
- DYNC2I2 (dynein 2 intermediate chain 2): Short rib-polydactyly syndrome, Verma-Naumoff type (ORPHA:93271, very frequent)
- EVC (EvC ciliary complex subunit 1): Ellis-van Creveld syndrome (OMIM:225500)
- EVC2 (EvC ciliary complex subunit 2): Ellis-van Creveld syndrome (OMIM:225500)
- EXTL3 (exostosin like glycosyltransferase 3): immunoskeletal dysplasia with neurodevelopmental abnormalities (OMIM:617425, 4/5)
- FGFR3 (fibroblast growth factor receptor 3): thanatophoric dysplasia type 1 (OMIM:187600, 1/1); hypochondroplasia (OMIM:146000, 2/2)
- FLNB (filamin B): atelosteogenesis type I (OMIM:108720)
- GDF5 (growth differentiation factor 5): acromesomelic dysplasia 2A (OMIM:200700); Acromesomelic dysplasia, Grebe type (ORPHA:2098, very frequent)
- GPC6 (glypican 6): autosomal recessive omodysplasia (OMIM:258315)
- HS2ST1 (heparan sulfate 2-O-sulfotransferase 1): neurofacioskeletal syndrome with or without renal agenesis (OMIM:619194, 1/4)
- HSPG2 (heparan sulfate proteoglycan 2): Silverman-Handmaker type dyssegmental dysplasia (OMIM:224410, 2/2)
- IFT80 (intraflagellar transport 80): Short rib-polydactyly syndrome, Verma-Naumoff type (ORPHA:93271, very frequent)
- IHH (Indian hedgehog signaling molecule): acrocapitofemoral dysplasia (OMIM:607778)
- INPPL1 (inositol polyphosphate phosphatase like 1): Schneckenbecken dysplasia (ORPHA:3144, very frequent); opsismodysplasia (OMIM:258480)
- KDELR2 (KDEL endoplasmic reticulum protein retention receptor 2): osteogenesis imperfecta, type 21 (OMIM:619131, 4/4)
- KIAA0753 (KIAA0753): short-rib thoracic dysplasia 21 without polydactyly (OMIM:619479, 5/5)
- LBR (lamin B receptor): Greenberg dysplasia (OMIM:215140, 3/4); regressive spondylometaphyseal dysplasia (OMIM:618019, 2/2)
- MATN3 (matrilin 3): spondyloepimetaphyseal dysplasia, matrilin-3 type (OMIM:608728, 5/5); Spondyloepimetaphyseal dysplasia, matrilin-3 type (ORPHA:156728, frequent)
- MESD (mesoderm development LRP chaperone): osteogenesis imperfecta, type 20 (OMIM:618644)
- MIR140 (microRNA 140): spondyloepiphyseal dysplasia, nishimura type (OMIM:618618, 3/3)
- NPR2 (natriuretic peptide receptor 2): acromesomelic dysplasia 1, Maroteaux type (OMIM:602875, 9/9)
- NXN (nucleoredoxin): Autosomal recessive Robinow syndrome (ORPHA:1507, very frequent)
- P3H1 (prolyl 3-hydroxylase 1): osteogenesis imperfecta type 8 (OMIM:610915, 2/2)
- PPIB (peptidylprolyl isomerase B): osteogenesis imperfecta type 9 (OMIM:259440, 3/3)
- PRKAR1A (protein kinase cAMP-dependent type I regulatory subunit alpha): Acrodysostosis 1 with or without hormone resistance (OMIM:101800)
- PTBP1 (polypyrimidine tract binding protein 1): STAD syndrome (OMIM:621495, 6/6)
- PTH1R (parathyroid hormone 1 receptor): Metaphyseal chondrodysplasia, Jansen type (ORPHA:33067, frequent)
- RMRP (RNA component of mitochondrial RNA processing endoribonuclease): Cartilage-hair hypoplasia (ORPHA:175, very frequent)
- ROR2 (ROR family WNT receptor 2): Autosomal recessive Robinow syndrome (ORPHA:1507, very frequent)
- SHOX (SHOX homeobox): Leri-Weill dyschondrosteosis (OMIM:127300); Langer mesomelic dysplasia (ORPHA:2632, very frequent); Léri-Weill dyschondrosteosis (ORPHA:240, very frequent)
- SLC26A2 (solute carrier family 26 member 2): diastrophic dysplasia (OMIM:222600, 12/12)
- SLC35D1 (solute carrier family 35 member D1): Schneckenbecken dysplasia (ORPHA:3144, very frequent); schneckenbecken dysplasia (OMIM:269250)
- SLC39A8 (solute carrier family 39 member 8): SLC39A8-CDG (ORPHA:468699, occasional)
- SOX9 (SRY-box transcription factor 9): campomelic dysplasia (OMIM:114290)
- TBK1 (TANK binding kinase 1): autoinflammation with arthritis and vasculitis (OMIM:620880, 2/2)
- TONSL (tonsoku like, DNA repair protein): SPONASTRIME dysplasia (ORPHA:93357, very frequent); spondyloepimetaphyseal dysplasia, sponastrime type (OMIM:271510, 8/9)
- TRPV4 (transient receptor potential cation channel subfamily V member 4): metatropic dysplasia (OMIM:156530, 16/22)
- WDR35 (WD repeat domain 35): Short rib-polydactyly syndrome, Verma-Naumoff type (ORPHA:93271, very frequent)
- XRCC4 (X-ray repair cross complementing 4): short stature, microcephaly, and endocrine dysfunction (OMIM:616541, 2/2)
- XYLT1 (xylosyltransferase 1): Desbuquois syndrome (ORPHA:1425, very frequent)

Further genes annotated to more specific terms (59):
- ACAN (aggrecan)
- ALG12 (ALG12 alpha-1,6-mannosyltransferase)
- ALG9 (ALG9 alpha-1,2-mannosyltransferase)
- ARCN1 (archain 1 coat protein complex I subunit delta)
- ASXL1 (ASXL transcriptional regulator 1)
- B3GAT3 (beta-1,3-glucuronyltransferase 3)
- CEP120 (centrosomal protein 120)
- CEP57 (centrosomal protein 57)
- CFAP410 (cilia and flagella associated protein 410)
- CHST3 (carbohydrate sulfotransferase 3)
- CILK1 (ciliogenesis associated kinase 1)
- CLPB (ClpB family mitochondrial disaggregase)
- COG1 (component of oligomeric golgi complex 1)
- COL11A1 (collagen type XI alpha 1 chain)
- CREB3L1 (cAMP responsive element binding protein 3 like 1)
- CRTAP (cartilage associated protein)
- CSPP1 (centrosome and spindle pole associated protein 1)
- DHCR24 (24-dehydrocholesterol reductase)
- DHCR7 (7-dehydrocholesterol reductase)
- DVL1 (dishevelled segment polarity protein 1)
- DYM (dymeclin)
- DYNC2LI1 (dynein cytoplasmic 2 light intermediate chain 1)
- EBP (EBP cholestenol delta-isomerase)
- FGFR1 (fibroblast growth factor receptor 1)
- FGFR2 (fibroblast growth factor receptor 2)
- FZD2 (frizzled class receptor 2)
- GLI1 (GLI family zinc finger 1)
- GNPAT (glyceronephosphate O-acyltransferase)
- GNPNAT1 (glucosamine-phosphate N-acetyltransferase 1)
- GPX4 (glutathione peroxidase 4)
- GSC (goosecoid homeobox)
- HDAC6 (histone deacetylase 6)
- IFT122 (intraflagellar transport 122)
- IFT140 (intraflagellar transport 140)
- IFT43 (intraflagellar transport 43)
- IFT52 (intraflagellar transport 52)
- KIAA0586 (KIAA0586)
- KMT2A (lysine methyltransferase 2A)
- KYNU (kynureninase)
- MAB21L2 (mab-21 like 2)
- MBTPS2 (membrane bound transcription factor peptidase, site 2)
- MMP13 (matrix metallopeptidase 13)
- MTOR (mechanistic target of rapamycin kinase)
- MYSM1 (Myb like, SWIRM and MPN domains 1)
- NSMCE2 (NSE2 SUMO ligase component of SMC5/6 complex)
- PCYT1A (phosphate cytidylyltransferase 1A, choline)
- PEX7 (peroxisomal biogenesis factor 7)
- PKDCC (protein kinase domain containing, cytoplasmic)
- POC1A (POC1 centriolar protein A)
- PRKACA (protein kinase cAMP-activated catalytic subunit alpha)
- PRKACB (protein kinase cAMP-activated catalytic subunit beta)
- PRKG2 (protein kinase cGMP-dependent 2)
- SERPINH1 (serpin family H member 1)
- SIK3 (SIK family kinase 3)
- TBC1D32 (TBC1 domain family member 32)
- TBX15 (T-box transcription factor 15)
- TRIP11 (thyroid hormone receptor interactor 11)
- WDR19 (WD repeat domain 19)
- WNT5A (Wnt family member 5A)
